GO term: syncytiotrophoblast cell differentiation involved in labyrinthine layer development
Species: Homo sapiens
Database: Gene Ontology annotations
Description: The process in which a chorionic trophoblast cell acquires specialized features of a syncytiotrophoblast of the labyrinthine layer of the placenta.
Identifier: GO:0060715
Parent terms: is a cell differentiation involved in embryonic placenta development; part of labyrinthine layer development
Aspect: biological process
Evidence codes: TAS traceable author statement

Genes annotated directly (1):
- CASP8 (caspase 8): involved in, TAS PMID:18309324
